Gene list: Cortical gyral simplification
Species: Homo sapiens
Database: Enrichr library DisGeNET
Set type: genes associated with a disease
Resource: https://www.disgenet.org

Genes (25):
- AHDC1 (AT-hook DNA binding motif containing 1)
- ANKLE2 (ankyrin repeat and LEM domain containing 2)
- ASNS (asparagine synthetase (glutamine-hydrolyzing))
- ASPM (assembly factor for spindle microtubules)
- CDK6 (cyclin dependent kinase 6)
- CENPE (centromere protein E)
- CEP152 (centrosomal protein 152)
- CIT (citron rho-interacting serine/threonine kinase)
- CLP1 (cleavage factor polyribonucleotide kinase subunit 1)
- CSNK2A1 (casein kinase 2 alpha 1)
- DCHS1 (dachsous cadherin-related 1)
- ERCC1 (ERCC excision repair 1, endonuclease non-catalytic subunit)
- FOXG1 (forkhead box G1)
- IER3IP1 (immediate early response 3 interacting protein 1)
- KATNB1 (katanin regulatory subunit B1)
- KIF11 (kinesin family member 11)
- MPDZ (multiple PDZ domain crumbs cell polarity complex component)
- NDE1 (nudE neurodevelopment protein 1)
- PLK4 (polo like kinase 4)
- PNKP (polynucleotide kinase 3'-phosphatase)
- TUBGCP6 (tubulin gamma complex component 6)
- VLDLR (very low density lipoprotein receptor)
- WDR62 (WD repeat domain 62)
- XRCC4 (X-ray repair cross complementing 4)
- ZNF335 (zinc finger protein 335)
